ZNF646 (zinc finger protein 646)
Homo sapiens, ChEA3 tissue library, prostate

Content: genes co-expressed with the factor in samples of this tissue

Co-expressed genes (300):
PRSS53 RP11-104H15.12 KLHL25 HSPA1A DNAJB1 GRIN1 C9orf50 FBRS TAOK2 SPEM2 TSC2 BRF1 HCFC1 CEP170B PACS2 SRCAP ZC3H4 ZNF668 TAFA5 PCNX3 PKD1P1 RP11-49K24.9 HSPA6 ELOA3P PKD1
RPTOR AC234582.2 TBC1D16 RP11-958N24.1 PTPRS FAAP100 DNAJA4 INTS1 SBF1 AXIN1 RAB40C PHRF1 FOXP4 HSPA1B PRRC2B SERPINH1 WDR81 RNF40 PIEZO1 E4F1 PTPRF PIGQ MARK2 PRRC2A ULK3
CDC42BPB ZNF592 MEX3B PKD1P6 MKNK2 CELSR3 SETD1A NACC2 FOXK1 ATG2A LRP5 TBC1D10B BTBD2 RUSF1 SLC12A7 KDM5C CIC CABIN1 RXRA AC234582.1 SRCIN1 RP11-1070B7.2 PRR12 ZNF768 TBC1D9B
GTF3C1 KLF13 GPSM1 CAPN15 ABCA2 GMIP UPF1 RAB43 USP22 PIP5K1C ARMC5 SLC38A10 ABL1 MAP3K11 SPHK2 AP2A2 SCAF1 GCN1 ZNF710 EDC4 SH3GLB2 SPPL2B MLLT1 MGRN1 NDOR1
SH2B1 AJM1 CBX6 PWWP2B DOT1L MTSS2 CAMSAP3 GNA11 FZR1 NBEAL2 AKT1 HTT RABL6 TTYH3 BCL9L KRABD3 DNAJC5 SETD1B AMDHD1 GLIS2 TNRC18 FAM53B PSKH1 MTCL2 MUM1
CHPF2 ZNF213 DGCR2 SMG5 FBXO31 ABCA3 MEGF8 GRK2 KIF1C RAPGEF1 UBN1 RFX1 RAI1 PLXNB2 SSPOP CSNK1D RAP1GAP2 FLI1 VPS4A STK35 ATN1 REXO1 EPHB4 ZFHX3 STK11
ZNF747 EPPK1 ARVCF SUFU FBXL19 AP5B1 CASTOR2 KDM2A FAM234A VASN CAMTA2 ZNF512B MMP11 LDB1 FBXO46 CDAN1 MAST3 NLRX1 MIER2 BAG3 ULK1 EPHB3 MTA1 USF2 AGPAT3
WWP2 ARHGAP33 PHF2 GMEB2 BCR UBALD1 RP11-152F13.13 HIP1R MIGA2 PIP4K2B SACK1H ARRDC1 LLGL1 ZFP41 MAML1 MAP1S WIZ OSBPL5 MCM3AP USP20 MYH9 MAN1B1 LLGL2 RNF44 IGSF9B
CACTIN DVL2 ZER1 RAB11FIP3 MLLT6 AKT2 TSC22D4 SLX4 ZNF319 MED22 FCSK HERC2 MBD6 KLHL36 POLG WDR90 FLYWCH1 DIDO1 PLXNB1 RTEL1-TNFRSF6B PFKL AP1B1 MVB12B CLSTN3 DAGLA
CAMSAP1 LRP1 CSNK1G2 LIME1 UNKL ARHGEF17 GTF2IP13 RNF31 ANAPC2 MAU2 PRPF8 ANGEL1 CICP14 ANKRD52 TLN1 EVI5L RPAP1 EXTL3 NCOR2 VPS18 DHX34 MEX3D AP2A1 SMPD3 MADD
RP13-608F4.5 RBM15B LFNG ZNF282 GOLGA2P7 BAG6 ZNF764 ZMIZ2 SLC7A5P2 HMCN2 RBMXL3 EPN1 ZNF865 DNM2 DBNL BLTP2 SREBF2 CNOT12 ZNF48 TMEM184B GIT1 MBOAT7 TRAF7 RAB35 MED25
SH3GL1 RHOT2 PRR36 PLEKHH3 MXD4 SCAMP4 RIC8A ADAMTSL2 PI4KA LZTR1 DEAF1 GATAD2A NPRL3 ZNF219 WFIKKN1 FBXO41 RARA CRTC1 SHPK TOP3B NSMF NDST1 ABCC1 PDXK IGHMBP2
